bronchiole
Homo sapiens, Harmonizome dataset TISSUES Text-mining Tissue Protein Expression Evidence Scores

A minute thin-walled branch of a bronchus. (BRENDA Tissue and Enzyme Source Ontology, BTO_0002375)

Set type: tissue
Association: protein-tissue associations from automated text-mining of biomedical literature
Measurement: association by text-mining

Genes (429):
SCGB1A1, SFTPC, SFTPD, SFTPB, NKX2-1, FOXJ1, SCGB3A2, CYP20A1, SCGB3A1, PROS2P, CYP2B6, FOXM1, CYP2E1, MUC5B, CYP2F1, CYP1A1, MUCL3, CALCA, AQP5, FOXA2, MUC1, GRP, CFTR, PCNA, FGF7,
GSTA1, TGFB1, GSTA2, FOXA1, GSTA3, GSTA4, POR, SOD2, SCGB1D4, SFTPA2, ALB, CD79A, TNF, PLA2G1B, NRAS, ASCL1, SFTA2, SFTPA1, MMP9, KCNRG, KRAS, POFUT1, SCGB2A1, HRAS, HIKESHI,
KLK11, PLCB2, DHRS2, CD4, MMP7, ELANE, KRT14, B2M, TP53, TAC1, WASHC2C, IL1B, S100A8, FGF10, FN1, S100A9, ALPG, ALPL, ALPP, ACP7, ASPH, ICAM1, SPDEF, PI3, NOS3,
DECR1, SCGB1C1, MPO, ENO2, CXCL8, SEC14L3, LYZ, PPIG, ATP6V1C2, MMP2, CCDC59, CD68, SOD3, TUBA1B, GSTM2, EGFR, HOXB3, GPX1, TICAM2, TNC, IL6, CAT, NOTCH1, CST3, CXCL1,
STATH, ADSS2, MUC4, KRT7, ESCO2, GNAT3, DNTT, CYP1A2, MME, GPX5, CXCL10, GPX4, TGFB3, KRT18, PLAGL2, SERINC2, GCSH, FOXF1, TENT5A, CCL11, SERINC1, CHGA, TSPYL1, AGR2, SLPI,
PTGS2, GPR162, ERRFI1, CKLF, MS4A8, TIMP1, CST4, CDON, MUC6, GLB1, MAP3K2, ANXA1, IL4, VIP, GCNT3, SPRR1B, AHR, EDN1, ALDH3B1, AQP3, SYP, C2CD4B, SLC45A2, KRT5, CD34,
ELN, CYP1B1, GGT1, CCL3, SHH, UNC13B, FASLG, AGER, IL1A, PCBP4, TFF1, BMP4, PSMA5, SRGAP1, MUC2, NOSIP, RNASEH2A, RAB3D, LTF, LRRC26, LOX, SCNN1G, CDKN1A, CRP, GSS,
CXCR3, GABRP, JUN, TGFB2, CD86, GJA4, PON3, TXN, SHE, SCGB2A2, SLC26A8, SPMIP8, RFC1, MRPL58, CCL2, PPP1R14A, ACTG1, HMOX1, GPX8, CCN2, CASP3, CHRNA4, FGF9, SCNN1A, RNASE3,
LMO7, CYP2A6, RBPJ, CCND1, MUC19, IL9R, CAV1, TCF4, VPS4B, MGST1, CLCA1, CXCL9, NOS1, ANXA10, TIMM13, ELP2, SOX17, B3GAT1, SCGB1D2, ACTB, TGFBR1, SULT1A4, NHERF1, ZNF699, GATA5,
F8, BPIFA1, CEMIP, CTSS, GSTK1, ACE2, VCAM1, TGFBR2, MMP12, HES5, CDH1, FUT4, MMP1, CAPN5, BCL2, TSPO, CLDN3, ACP3, PITPNB, STOM, TAS2R38, HOXA5, CXCL2, SLC26A9, UPK3A,
BSG, GFER, HP, NPS, PCLAF, BAX, ZNHIT2, KNG1, CNGA1, NHERF2, HPGDS, GSTP1, HPR, MUC21, GCLC, PON1, LGALS7, CEBPD, NOS2, IGF2BP3, CCL17, SARS1, BRD3, IL9, FBXO17,
IRX4, SLC13A2, AQP1, CPVL, FOXF2, FOXN4, RPL4, CSF2, KRT17, CRYZ, CST1, TIMP2, GRHL2, GCNT2, PON2, TSPYL2, EPRS1, SOX2, PPM1B, ROBO1, SPRR1A, PTPRS, CLDN10, TUBA1C, REG3G,
RUNX3, LAMP3, PDGFRA, ZCCHC7, BET1, PBRM1, SLC26A7, LPCAT1, TTR, CYP2S1, MX2, CTSE, GPRC5A, CKS2, PDE8A, LPIN2, RAB27B, HOXC9, MYL6, CREB1, CHI3L1, PLA2G2A, MSMB, LIFR, STAT6,
JCHAIN, CHN1, G6PC3, RHBG, ATP5F1B, IRX1, DYRK1A, TTK, HSPA2, YJU2B, POLI, PRDX6, PLA2G10, CHN2, TFF2, PPP1R12A, FOXA3, MMP28, CLEC11A, NGF, PIP, LCN1, CCL23, SLC6A6, SORT1,
NAT2, NDUFS4, TIMP4, NAT1, WWP1, MAN1B1, AK6, DOCK8, DEFB104B, PRKD1, COL7A1, VIPR1, ECT2, INVS, CD109, MMP15, ADAM33, ATG7, BAG1, FPR1, OGG1, ALPI, ERP29, RBP1, YBX1,
TJP3, FHIT, NUTM1, TPP1, USH1C, PTGES2, CTTN, S100A2, LAMB3, ADAM8, SIX6, PAX7, PIDD1, CDO1, DEFB103B, NFKB2, PTGS1, MMP16, APAF1, REV3L, SGK1, SMOX, CLEC7A, RHCG, MECP2,
AICDA, CCNB2, POLL, CCN4, S100A4, DPP7, BRD4, PTGES, SERPINA1, NLRP12, COPS5, HSPA8, MCM8, ELF3, PRKD3, GSTM3, CYP2A13, EPOR, PAF1, ACP2, CD200R1, BST1, SMAD2, CCL7, LTA4H,
MKI67, AQP2, JAG1, IRX3
